GO term: proteasome-activating activity
Species: Gallus gallus
Database: Gene Ontology annotations
Description: Catalysis of the reaction: ATP + H2O = ADP + phosphate, which promotes unfolding of protein substrates, and channel opening of the core proteasome.
Identifier: GO:0036402
Synonyms: ATPase involved in positive regulation of proteasomal protein catabolic process; proteasomal ATPase activity; proteasome-activating ATPase activity
Parent terms: is a polypeptide conformation or assembly isomerase activity; is a ATP-dependent activity
Aspect: molecular function
Evidence codes: IBA biological aspect of ancestor

Genes annotated directly (3):
- PSMC1 (proteasome 26S subunit, ATPase 1): enables, IBA
- PSMC5 (proteasome 26S subunit, ATPase 5): enables, IBA
- PSMC6 (proteasome 26S subunit, ATPase 6): enables, IBA
